MONOMAC6 HAEMATOPOIETIC AND LYMPHOID TISSUE TenPx24
Homo sapiens, Enrichr library CCLE Proteomics 2020

Set type: proteins with high abundance in a cell line or tissue by mass spectrometry
Resource: https://portals.broadinstitute.org/ccle

Genes (1035):
AAAS, ABCA13, ABCB10, ABCB7, ABCE1, ABCF1, ABCF3, ABHD17B, ABL1, ABRAXAS2, ACACA, ACACB, ACLY, ACO1, ACSL1, ACSL4, ACSL5, ACSL6, ACSS2, ACTR2, ACTR3, ACTR3B, ACTR6, ACTR8, ADAP1,
ADAR, AEBP1, AFG3L2, AGO2, AGO3, AGO4, AGPAT1, AGT, AGTPBP1, AHCTF1, AKR7A2, ALDH16A1, ALDH18A1, ALDOC, ALOX5AP, AMMECR1, AMPD1, ANAPC1, ANAPC4, ANAPC5, ANKK1, ANKRD22, ANKRD24, ANKRD27, ANKRD36,
AP2A1, AP5B1, AP5M1, APBA2, APOBR, APOC2, AQR, ARAF, ARAP1, ARF4, ARF6, ARGLU1, ARHGAP30, ARHGAP4, ARHGAP42, ARHGAP45, ARHGAP9, ARHGEF1, ARHGEF18, ARHGEF2, ARHGEF6, ARID3A, ARL8B, ARPC1B, ARPC2,
ARPC4, ASCC3, ATAD2B, ATAD3A, ATAD3C, ATE1, ATG2A, ATG3, ATG4B, ATG4C, ATG7, ATP13A1, ATP6V1B2, ATP6V1D, AZU1, BABAM2, BAZ1A, BAZ2B, BCDIN3D, BCS1L, BIRC6, BMS1, BPIFB1, BPIFB2, BPTF,
BRAF, BRPF1, BTAF1, BTBD10, BZW1, C2CD2L, C2CD5, C4BPA, CAB39, CACTIN, CAD, CAND2, CAPN7, CARD16, CARD8, CARD9, CARNMT1, CARS2, CASP1, CASP9, CAT, CCDC112, CCL5, CD14, CD300A,
CD33, CD37, CD38, CD4, CD86, CD93, CDC16, CDC40, CDC73, CDH12, CDK3, CDK7, CDK8, CEBPA, CEBPD, CFD, CFP, CGAS, CHD1, CHD1L, CHD4, CHD7, CHD8, CHID1, CHN1,
CHPF2, CHSY3, CHUK, CIAO3, CIP2A, CLASP2, CLEC11A, CLK3, CMTR1, CNOT1, CNOT6, CNPY3, COPA, COPB2, CPSF1, CPSF3, CSK, CST7, CSTF3, CTDSP1, CTDSPL2, CTSG, CUBN, CUL1, CUL4A,
CUL5, CWF19L1, CWF19L2, CXXC1, CYBB, CYP4V2, CYP51A1, DCAF11, DCAF15, DCAF4, DCPH1, DDHD1, DDO, DDOST, DDX12P, DDX18, DDX21, DDX23, DDX24, DDX25, DDX27, DDX28, DDX31, DDX41, DDX50,
DDX51, DDX52, DDX55, DDX56, DDX6, DEF6, DEGS1, DENND10, DENND1A, DENND1C, DENND3, DENND4B, DEPDC5, DGKE, DGKZ, DHCR24, DHDDS, DHX15, DHX16, DHX30, DHX33, DHX35, DHX36, DHX38, DHX40,
DHX8, DIAPH2, DICER1, DIMT1, DIP2B, DIPK2A, DIS3, DIS3L, DIS3L2, DMXL2, DNAAF5, DNAJC1, DNAJC11, DNAJC16, DNMT1, DOCK10, DOCK2, DOCK5, DOCK8, DOK2, DPP3, DRG2, DTWD1, DUS1L, DUS3L,
DUS4L, DUSP28, DYRK1A, ECHDC1, EDEM1, EDEM2, EDEM3, EEF2, EEFSEC, EEIG2, EFEMP2, EFTUD2, EGLN1, EGR1, EIF2B2, EIF2B4, EIF3A, EIF3B, EIF3D, EIF3E, EIF3H, EIF4A2, EIF4A3, EIF4G1, EIF5B,
ELANE, ELP1, ELP4, EMILIN2, EML3, ENGASE, ENO1, EP400, EPB41L3, EPHA10, EPM2A, EPRS1, ERCC2, ERCC3, ERCC4, ERCC5, ERCC8, ERG, ERLIN1, EVC2, EVI2B, EVL, EXOC2, EXOC3, EXOC6,
EXOC7, EXOSC10, F13A1, FAAP100, FADS1, FAM107B, FAM117A, FAM120B, FAM133B, FAM32A, FARSB, FASN, FASTKD5, FBXL19, FBXO3, FCER1G, FCGR2A, FDPS, FES, FLI1, FLII, FLT3, FLT4, FMNL1, FNTB,
FOS, FOXN3, FRA10AC1, FTSJ3, FUCA1, GAK, GALNT1, GALNT7, GALT, GANAB, GAPVD1, GBA2, GBE1, GCN1, GFI1, GGA3, GIPC3, GLI3, GLMN, GLTPD2, GNE, GNL1, GOLGA8H, GOLGA8O, GPCPD1,
GPD1L, GPN1, GPN3, GPR180, GPSM3, GRAMD1C, GREB1L, GRK2, GRK6, GRM5, GSPT2, GSTCD, GTF2H2, GTF3A, GTF3C1, GTF3C2, GTF3C5, GUF1, GYS1, H1-3, H1-5, HAAO, HADHA, HAUS3, HAUS5,
HDAC1, HDAC4, HDAC6, HDAC9, HEATR5B, HECTD3, HELLS, HELZ, HERC2, HERC4, HIP1, HIRA, HK2, HLA-B, HMGCR, HOXA10, HP, HPN, HPS5, HRC, HSH2D, HSP90AA4P, HSPA8, HUS1, HUWE1,
HVCN1, HYCC2, IARS1, ICAM3, ICE2, IDE, IFRD2, IFT172, IGFLR1, IKZF1, IKZF4, IL17RA, IL1RAP, IL1RN, INTS1, INTS11, INTS4, INTS7, INTS9, IRAG2, IRAK3, IREB2, IRF8, ISG20L2, ITGAL,
ITGAX, ITGB2, ITGB7, JARID2, JMY, KANSL3, KAT5, KAT8, KCNAB2, KDM1A, KDM1B, KDM3A, KDM4A, KDM4B, KDM5A, KDM5C, KIF2A, KIFC3, KLHDC3, KLHL11, KMT5B, KMT5C, KPNA1, KPNB1, KRIT1,
KYAT3, LAIR1, LAPTM5, LARP1, LARP7, LARS1, LARS2, LAT2, LBR, LCMT2, LCP2, LILRB4, LNX2, LONP1, LPCAT4, LPL, LPXN, LRCH4, LRG1, LRPAP1, LRRC40, LRRC58, LRRC59, LRRC8C, LRRC8D,
LTA4H, LY75, LYN, LYST, LYZ, MACO1, MADD, MAEA, MAFG, MAN2B2, MAN2C1, MAP3K1, MAP3K2, MAP3K4, MAPK14, MAPK9, MAPKAPK2, MAPKAPK3, MARF1, MARS1, MATK, MBD1, MCC, MCM2, MCM5,
MCM6, MCM7, MCMBP, MCPH1, MCRS1, ME2, MED16, MED17, MEFV, METTL13, METTL18, METTL9, MIB2, MICAL1, MIGA1, MILR1, MIOS, MIPOL1, MIS18BP1, MKRN2, MMRN1, MNDA, MOB3A, MOGS, MORC3,
MORF4L1, MOV10, MPO, MPV17, MRPL3, MRPS30, MRTO4, MSH2, MSL3, MSN, MTA1, MTA2, MTBP, MTDH, MTF2, MTHFR, MTIF2, MTM1, MTMR1, MTMR14, MTMR6, MTNAP1, MTOR, MTREX, MTRR,
MYB, MYCBP2, MYD88, MYO18A, MYO1F, MYO1G, MYO9B, MYT1L, NAA15, NADK, NADSYN1, NARF, NARS1, NAT1, NAT10, NBEAL2, NCF1B, NCF2, NCF4, NCKAP1L, NCLN, NDC1, NDRG1, NDUFS2, NDUFS7,
NEDD9, NEK4, NEK9, NELFB, NEMF, NHSL2, NKRF, NNT, NOC3L, NOCT, NOL10, NOL6, NOL9, NOMO2, NOP14, NR3C2, NRDC, NSF, NSUN4, NSUN5, NT5C2, NTRK3, NUDT16L1, NUDT7, NUP160,
OGT, OPA1, ORC1, ORC4, OSBP, OSBPL1A, OSGEP, OSTF1, OTX2, P4HB, PAN3, PANK1, PANK2, PANK4, PAPOLA, PAPOLG, PARP16, PARVG, PCCA, PCID2, PCIF1, PCYT2, PDCD11, PDCD6IP, PDE2A,
PDGFRA, PDS5A, PECAM1, PEX14, PFKL, PGD, PGM2, PHACTR3, PHIP, PI3, PIGO, PIGT, PIK3C3, PIK3CB, PIK3CG, PIK3R1, PIK3R4, PIKFYVE, PIP4P1, PLA2G4A, PLA2G6, PLAA, PLCB2, PLCE1, PLD1,
PLEK, PLK1, PLPPR3, PLXNA3, PMS1, PNPLA2, POGLUT1, POLA1, POLA2, POLD1, POLE, POLG, POLK, POLR1A, POLR1B, POLR1D, POLR1E, POLR2A, POLR2B, POLR3A, POLR3B, POLR3E, POLRMT, POMP, PPAN,
PPIP5K2, PPP1R27, PPP1R3G, PPP3CB, PPP5C, PPWD1, PRAM1, PRDM11, PREB, PREX1, PRKCB, PRKCE, PRKDC, PRMT5, PRPF39, PRPF6, PRPF8, PRTN3, PSD4, PSMB8, PSMD1, PSMD11, PSMD2, PSMG1, PSTPIP1,
PTBP3, PTDSS1, PTEN, PTPN18, PTPN2, PTPN6, PTPN7, PTPRA, PTPRE, PUM3, PYCARD, PYGL, QARS, QTGAL, RAB27A, RAB33A, RAB3GAP1, RAB3GAP2, RAB44, RABGGTA, RACK1, RAD54L2, RAD9A, RAF1, RALGAPB,
RAPGEF1, RAPGEF6, RARS1, RASA1, RASA2, RASA3, RASAL3, RASSF4, RBKS, RBL1, RBM26, RBM28, RBM39, RCC2, RECQL5, RELN, RELT, RET, REXO4, RFC1, RFC2, RGS1, RGS18, RGS19, RHOBTB3,
RHOG, RHOJ, RILPL2, RIN3, RINT1, RIOK1, RMC1, RMND1, RNASE2, RNASE3, RNASE6, RNASEH2B, RNASET2, RNF123, RNF43, RNF5, RNGTT, RNPEP, ROCK1, ROGDI, ROS1, RPAP1, RPL36A, RPL4, RPL5,
RPN1, RPS11, RPS2, RPS4X, RPS6KA1, RPS6KA2, RPS6KA3, RPS6KA6, RPTOR, RRM1, RRP1, RRP1B, RRP8, RTL1, RTL6, RUBCN, RUNX2, RXRB, SAMSN1, SAR1A, SASH3, SATB1, SBNO1, SC5D, SDAD1,
SEC22A, SEC23B, SEC24A, SEC24B, SEC24C, SEC24D, SEC31A, SEH1L, SEMA4A, SERF2, SERPINB2, SETD3, SETDB2, SFXN4, SGO1, SH2B2, SH2D3C, SHKBP1, SHOC2, SKAP2, SKIC2, SLC25A19, SLC25A40, SLC27A2, SLC27A4,
SLC2A5, SLC37A2, SLC38A9, SLC43A1, SLF2, SLFN11, SLFN14, SMARCA2, SMARCA5, SMARCAD1, SMARCAL1, SMC1A, SMC2, SMC3, SMC4, SMC5, SMCHD1, SMG1, SMG8, SMG9, SNAP91, SNAPC4, SND1, SNRNP200, SNTB1,
SNX2, SP140L, SPI1, SPOP, SPRYD3, SPTLC1, SPTLC2, SRBD1, SRGN, SRP54, SRP68, SRP72, SRPRA, STAP1, STARD4, STAT5A, STAT6, STING1, STK10, STK11, STK24, STK26, STK31, STK32C, STK38,
STON1, STRA13, STX10, STXBP2, STXBP5, STYXL2, SUPV3L1, SURF6, SYK, SYMPK, SYVN1, TAF2, TAF5L, TAF6L, TAOK2, TAOK3, TAP1, TAP2, TASOR, TBC1D10B, TBC1D13, TBC1D14, TBC1D24, TBC1D5, TDP1,
TENT2, TENT5A, TET2, TEX2, TEX30, TGFBR1, THUMPD3, TICRR, TLK1, TLK2, TLN1, TLR2, TMEM106C, TMEM209, TMEM70, TMX2, TNFAIP3, TNFAIP8, TNPO1, TNPO3, TONSL, TOP1, TOP2B, TOP3B, TOR2A,
TP53RK, TPP2, TPSAB1, TRAF3, TRAF3IP3, TRAF7, TRAPPC10, TRAPPC11, TRAPPC12, TRAPPC8, TRAPPC9, TRIM23, TRIM25, TRIM67, TRIM9, TRMT1, TRPC1, TSEN2, TSPOAP1, TSR1, TUBA8, TUBGCP2, TUT4, TUT7, TYROBP,
U2AF2, U2SURP, UBA1, UBA2, UBA7, UBAC2, UBALD2, UBE2J1, UBE2O, UBE3A, UBR1, UBR2, UBR3, UBR5, UGGT1, UNC13D, UNC5C, UPF1, USP15, USP20, USP25, USP32, USP36, USP39, USP4,
USP48, USP8, UTP15, UTP3, VARS1, VAT1L, VIRMA, VPS11, VPS16, VPS18, VPS33A, VPS33B, VPS39, VPS41, VRK1, VRK2, VRK3, WAPL, WAS, WDFY1, WDFY4, WDR11, WDR19, WDR24, WDR36,
WDR46, WDR6, WDR76, WDTC1, WIPI2, XAF1, XPNPEP1, XPO1, YARS1, YJU2B, YOD1, YY1AP1, ZBTB11, ZBTB34, ZC3H7A, ZCCHC17, ZCCHC4, ZIC2, ZMYM4, ZNF275, ZNF292, ZNF296, ZNF302, ZNF430, ZNF48,
ZNF512, ZNF513, ZNF516, ZNF598, ZNF654, ZNF668, ZNF761, ZNF791, ZSCAN5A, ZW10
